UBAP2L
Homo sapiens, miEAA, NPInter mature

microRNAs (91):
- hsa-miR-29b-1-5p
- hsa-miR-130b-3p
- hsa-miR-1825
- hsa-miR-520f-3p
- hsa-miR-19a-3p
- hsa-miR-455-3p
- hsa-miR-519c-3p
- hsa-miR-4276
- hsa-miR-216a-3p
- hsa-miR-1972
- hsa-miR-454-3p
- hsa-miR-33a-3p
- hsa-miR-18a-3p
- hsa-miR-4291
- hsa-miR-125b-5p
- hsa-miR-370-3p
- hsa-miR-148a-3p
- hsa-miR-4735-5p
- hsa-miR-377-3p
- hsa-miR-372-3p
- hsa-miR-616-3p
- hsa-miR-7-2-3p
- hsa-miR-3130-3p
- hsa-miR-520c-3p
- hsa-miR-519b-3p
- hsa-miR-603
- hsa-miR-25-3p
- hsa-miR-18b-5p
- hsa-miR-29b-2-5p
- hsa-miR-20b-3p
- hsa-miR-760
- hsa-miR-1275
- hsa-miR-522-3p
- hsa-miR-301a-3p
- hsa-miR-18b-3p
- hsa-miR-555
- hsa-miR-373-3p
- hsa-miR-520e-3p
- hsa-miR-520a-5p
- hsa-miR-505-3p
- hsa-miR-361-3p
- hsa-miR-93-3p
- hsa-miR-4271
- hsa-miR-106a-3p
- hsa-miR-488-3p
- hsa-miR-329-3p
- hsa-miR-224-3p
- hsa-miR-3184-5p
- hsa-miR-520b-3p
- hsa-miR-218-1-3p
- hsa-miR-302a-3p
- hsa-miR-152-3p
- hsa-miR-519a-3p
- hsa-miR-423-3p
- hsa-miR-761
- hsa-miR-301b-3p
- hsa-miR-302d-3p
- hsa-miR-4282
- hsa-miR-635
- hsa-miR-466
- hsa-miR-484
- hsa-miR-3132
- hsa-miR-3175
- hsa-miR-106b-3p
- hsa-miR-33b-3p
- hsa-miR-526b-3p
- hsa-miR-1225-3p
- hsa-miR-3155a
- hsa-miR-362-3p
- hsa-miR-149-3p
- hsa-miR-214-3p
- hsa-miR-4295
- hsa-miR-592
- hsa-miR-493-5p
- hsa-miR-3189-3p
- hsa-miR-519d-3p
- hsa-miR-130a-3p
- hsa-miR-3666
- hsa-miR-203a-3p
- hsa-miR-1284
- hsa-miR-495-3p
- hsa-miR-188-3p
- hsa-miR-302e
- hsa-miR-520d-5p
- hsa-miR-302b-3p
- hsa-miR-4279
- hsa-miR-4323
- hsa-miR-6893-3p
- hsa-miR-148b-3p
- hsa-miR-19b-1-5p
- hsa-miR-299-3p
